# kidney papillary atrophy

Organism: Mus musculus
Source: Mouse Genome Informatics, Mammalian Phenotype annotations of single-gene genotypes

acquired diminution of the size of the apex (tip) of a renal pyramid associated with wasting as from death and reabsorption of cells, diminished cellular proliferation, decreased cellular volume, pressure, ischemia, malnutrition, reduced function or malfunction, or hormonal changes

Genes whose perturbation gives this phenotype (8):
- Fstl1 (follistatin-like 1): Fstl1<tm1.1Nju>/Fstl1<tm1.1Nju> PMID:22485132
- Agt (angiotensinogen): Agt<tm1Afu>/Agt<tm1Afu> PMID:11606482; Agt<tm1Ii>/Agt<tm1Ii> PMID:8675666; Agt<tm1Afu>/Agt<tm1Afu> PMID:9507198
- Nfat5 (nuclear factor of activated T cells 5): Nfat5<tm1Rao>/Nfat5<tm1Rao> PMID:14983020
- Ace (angiotensin I converting enzyme): Ace<tm1Keb>/Ace<tm1Keb> PMID:8642790
- Ren1 (renin 1 structural): Ren1<tm1Tkh>/Ren1<tm1Tkh> PMID:15563565
- Slc12a1 (solute carrier family 12, member 1): Slc12a1<urehr3>/Slc12a1<urehr3> PMID:17264314; Slc12a1<urehr3>/Slc12a1<urehr3> PMID:20219826
- Crim1 (cysteine rich transmembrane BMP regulator 1): Crim1<Gt(KST264)Byg>/Crim1<Gt(KST264)Byg> PMID:22488641
- Aqp2 (aquaporin 2): Aqp2<tm1Ask>/Aqp2<tm1Ask> PMID:11035038; Aqp2<tm1.1Ask>/Aqp2<tm1.1Ask> PMID:11035038; Aqp2<tm1.1Nlsn>/Aqp2<tm1.1Nlsn> PMID:16581908; 2 more

Identifier: MP:0011304
Synonyms: atrophied kidney papilla; renal papillary atrophy
Parent terms: is a abnormal kidney papilla morphology
